Organism: Gallus gallus
Source: miEAA, miRBase Chromosomes mature

microRNAs (2):
gga-miR-12293-5p, gga-miR-12293-3p

microRNA set: AADN04024601.1
